# AGCAGCA

Organism: Homo sapiens
Source: miEAA, miRBase Seed family mature

microRNAs (7):
hsa-miR-195-5p hsa-miR-15a-5p hsa-miR-15b-5p hsa-miR-497-5p hsa-miR-16-5p hsa-miR-424-5p hsa-miR-6838-5p
